CCDC6 (Homo sapiens): relations recorded in curated interaction databases

CCDC6 interacts with ACBD3 (BioGRID) [PMID 35384245]; ACSL3 (BioGRID) [PMID 35384245]; ACVR2A (BioGRID) [PMID 33961781]; ADAM10 (BioGRID) [PMID 32062451]; ADRM1 (BioGRID) [PMID 35831314]; AGFG1 (BioGRID) [PMID 35384245]; AHCY (BioGRID) [PMID 35831314]; AIP (BioGRID) [PMID 19366855, 32062451, 35384245]; ALB (BioGRID) [PMID 35384245]; ALDH3A2 (BioGRID) [PMID 35384245]; ALK (BioGRID) [PMID 35384245]; ANK3 (BioGRID) [PMID 32062451]; ANKLE2 (BioGRID) [PMID 32062451, 35384245]; ANKRD23 (IntAct) [PMID 32296183]; APC (IntAct/BioGRID) [PMID 28514442, 33961781]; APOA1 (BioGRID) [PMID 35384245]; APP (BioGRID) [PMID 32062451]; ARC (BioGRID) [PMID 32062451]; ARFGAP2 (BioGRID) [PMID 35384245]; ARFGAP3 (BioGRID) [PMID 35384245]; ASNS (BioGRID) [PMID 35384245]; ATF2 (BioGRID) [PMID 20498639]; ATF5 (IntAct/BioGRID) [PMID 32296183]; ATG16L1 (BioGRID) [PMID 37689310]; B2M (BioGRID) [PMID 35384245].
CCDC6 interacts with BAG6 (BioGRID) [PMID 26496610]; BAIAP2 (BioGRID) [PMID 32062451]; BAP1 (BioGRID) [PMID 31447003]; BASP1 (BioGRID) [PMID 32062451]; BCHE (BioGRID) [PMID 33961781]; BMPR1A (BioGRID) [PMID 33961781]; BRCC3 (BioGRID) [PMID 22863883]; C1S (IntAct/BioGRID) [PMID 28514442, 33961781]; C9orf72 (BioGRID) [PMID 35384245]; CACYBP (BioGRID) [PMID 35384245, 35705526]; CAMLG (BioGRID) [PMID 32062451]; CANX (BioGRID) [PMID 35384245, 36736316]; CBL (BioGRID) [PMID 12727845, 15677445, 28794017, 32062451]; CBLC (BioGRID) [PMID 18753381, 24466333]; CCDC102A (IntAct/BioGRID) [PMID 28514442, 33961781]; CCDC136 (BioGRID) [PMID 32296183]; CCDC33 (BioGRID) [PMID 32296183]; CCDC47 (BioGRID) [PMID 35384245]; CCNB1 (BioGRID) [PMID 25885523, 35384245]; CCNF (BioGRID) [PMID 36114006]; CCT5 (BioGRID) [PMID 35831314]; CD2AP (BioGRID) [PMID 22863883]; CDC37 (BioGRID) [PMID 35384245]; CDCA3 (BioGRID) [PMID 35384245]; CDCA8 (BioGRID) [PMID 36736316].
CCDC6 interacts with CDH2 (BioGRID) [PMID 32062451]; CDK1 (BioGRID) [PMID 25885523]; CDK5RAP3 (BioGRID) [PMID 35384245]; CENPQ (IntAct/BioGRID) [PMID 32296183, 33961781]; CEP170 (BioGRID) [PMID 26186194]; CEP170P1 (BioGRID) [PMID 33961781]; CEP55 (IntAct/BioGRID) [PMID 28514442, 33961781]; CERS2 (BioGRID) [PMID 32062451]; CFAP36 (BioGRID) [PMID 35384245]; CFTR (IntAct) [PMID 36012204]; CHCHD4 (BioGRID) [PMID 33961781]; CHMP2B (BioGRID) [PMID 35384245]; CHMP4B (BioGRID) [PMID 35384245]; CHMP7 (BioGRID) [PMID 35384245]; CHP1 (BioGRID) [PMID 32062451]; CKAP4 (BioGRID) [PMID 35384245]; CKB (BioGRID) [PMID 32062451]; CLCC1 (BioGRID) [PMID 35384245]; CLGN (BioGRID) [PMID 36736316]; CLINT1 (BioGRID) [PMID 35384245]; CLU (BioGRID) [PMID 32062451, 35384245]; CLUAP1 (BioGRID) [PMID 29615496]; CNDP2 (BioGRID) [PMID 35831314]; CPD (BioGRID) [PMID 35384245]; CREB1 (BioGRID) [PMID 20498639].
CCDC6 interacts with CRK (BioGRID) [PMID 9393871, 25241761, 32062451]; CRKL (BioGRID) [PMID 32062451]; CRMP1 (BioGRID) [PMID 35384245]; CSDE1 (BioGRID) [PMID 35831314]; CSNK2A1 (IntAct/BioGRID) [PMID 22113938]; CTNNB1 (BioGRID) [PMID 19223551, 32062451]; CTNND1 (BioGRID) [PMID 32062451]; CUL1 (IntAct/BioGRID) [PMID 23108047]; CYFIP1 (BioGRID) [PMID 32062451]; CYTH4 (IntAct/BioGRID) [PMID 32296183]; DDI2 (BioGRID) [PMID 26344197]; DDRGK1 (BioGRID) [PMID 35384245]; DDX39A (BioGRID) [PMID 32393512]; DEPTOR (BioGRID) [PMID 35216969]; DHCR24 (BioGRID) [PMID 32062451]; DIP2A (BioGRID) [PMID 35384245]; DNAJA2 (BioGRID) [PMID 35384245]; DNAJB11 (BioGRID) [PMID 35384245]; DNAJB6 (BioGRID) [PMID 33961781]; DOK1 (BioGRID) [PMID 12087092]; DOK2 (BioGRID) [PMID 11470823]; DOK4 (BioGRID) [PMID 11470823]; DOK5 (BioGRID) [PMID 11470823, 15286081]; DOK6 (BioGRID) [PMID 15286081]; DSCR9 (IntAct) [PMID 35914814].
CCDC6 interacts with DUSP26 (BioGRID) [PMID 28065597]; EDC3 (BioGRID) [PMID 35831314]; EGFR (BioGRID) [PMID 24658140, 25402006, 28460442]; EGLN3 (IntAct/BioGRID) [PMID 26972000]; ELAVL1 (BioGRID) [PMID 19322201]; EMC1 (BioGRID) [PMID 35384245]; EMC2 (BioGRID) [PMID 35384245]; EMC7 (BioGRID) [PMID 35384245]; EMD (BioGRID) [PMID 35384245]; EP300 (BioGRID) [PMID 33742100]; EPCAM (BioGRID) [PMID 32062451]; EPHB4 (BioGRID) [PMID 33961781]; EPN1 (BioGRID) [PMID 32062451]; ERBB2 (BioGRID) [PMID 30898150]; ERBIN (BioGRID) [PMID 32062451]; ESR1 (IntAct) [PMID 25604459]; ESR2 (IntAct) [PMID 25604459]; ESYT1 (BioGRID) [PMID 35384245]; EXOC1 (IntAct/BioGRID) [PMID 28514442, 33961781]; FAF2 (BioGRID) [PMID 32062451]; FANCD2 (BioGRID) [PMID 32062451]; FAT1 (BioGRID) [PMID 32062451]; FBXO42 (IntAct/BioGRID) [PMID 28514442, 33961781]; FBXO7 (BioGRID) [PMID 27503909]; FBXW7 (IntAct/BioGRID) [PMID 23108047, 25885523].
CCDC6 interacts with FGFR4 (BioGRID) [PMID 35384245]; FLNA (BioGRID) [PMID 35831314]; FNDC3A (BioGRID) [PMID 35384245]; FRS2 (BioGRID) [PMID 11360177, 32062451]; GAB1 (BioGRID) [PMID 32062451]; GAPVD1 (BioGRID) [PMID 22863883]; GAS8 (IntAct/BioGRID) [PMID 32296183]; GDNF (BioGRID) [PMID 32062451]; GFRA1 (BioGRID) [PMID 9192898, 10829012]; GGA3 (BioGRID) [PMID 35384245]; GNB2 (BioGRID) [PMID 37689310]; GOLGA2 (BioGRID) [PMID 33961781]; GOLGA3 (BioGRID) [PMID 35384245]; GOPC (BioGRID) [PMID 35384245]; GORASP2 (BioGRID) [PMID 35384245]; GPR50 (BioGRID) [PMID 33961781]; GPRIN1 (BioGRID) [PMID 32062451]; GPRIN3 (BioGRID) [PMID 32062451]; GRB10 (BioGRID) [PMID 7665556, 28794017]; GRB2 (BioGRID) [PMID 7665556, 8183561, 10995764, 15677445, 32062451]; GRB7 (BioGRID) [PMID 8631863]; GSK3A (BioGRID) [PMID 36779422]; GSK3B (BioGRID) [PMID 25885523, 36779422]; GTF2IRD1 (BioGRID) [PMID 35384245]; H3C1 (BioGRID) [PMID 26496610].
CCDC6 interacts with H3C10 (BioGRID) [PMID 26496610]; H3C11 (BioGRID) [PMID 26496610]; H3C12 (BioGRID) [PMID 26496610]; H3C2 (BioGRID) [PMID 26496610]; H3C3 (BioGRID) [PMID 26496610]; H3C4 (BioGRID) [PMID 26496610]; H3C6 (BioGRID) [PMID 26496610]; H3C7 (BioGRID) [PMID 26496610]; H3C8 (BioGRID) [PMID 26496610]; HDAC1 (BioGRID) [PMID 20498639, 22863883]; HDDC3 (BioGRID) [PMID 33961781]; HGS (BioGRID) [PMID 35384245]; HLA-A (BioGRID) [PMID 35384245]; HMG20A (IntAct) [PMID 32296183]; HNRNPD (BioGRID) [PMID 26496610]; HNRNPF (BioGRID) [PMID 35831314]; HNRNPR (BioGRID) [PMID 22863883]; HPX (BioGRID) [PMID 35384245]; HSD17B10 (BioGRID) [PMID 35384245]; HSP90AA1 (BioGRID) [PMID 22939624]; HSPA5 (BioGRID) [PMID 35384245, 35831314]; HYOU1 (BioGRID) [PMID 35384245]; ICE2 (BioGRID) [PMID 26496610]; IGF1R (BioGRID) [PMID 32062451]; IKBKG (BioGRID) [PMID 20098747].
CCDC6 interacts with IMPDH2 (BioGRID) [PMID 35831314]; INSR (BioGRID) [PMID 35384245]; ITM2C (BioGRID) [PMID 32062451]; KIF1B (BioGRID) [PMID 33961781]; KIF5B (BioGRID) [PMID 35831314]; KYNU (BioGRID) [PMID 26496610]; LCP1 (BioGRID) [PMID 35384245]; LEMD3 (BioGRID) [PMID 33961781, 35384245]; LHX3 (IntAct/BioGRID) [PMID 32296183]; LLGL1 (BioGRID) [PMID 32062451]; LMAN1 (BioGRID) [PMID 35384245]; LNPK (BioGRID) [PMID 32062451, 33961781]; LPXN (IntAct/BioGRID) [PMID 28514442, 33961781]; LRIG2 (BioGRID) [PMID 32062451]; LRRK1 (BioGRID) [PMID 29513927]; LRSAM1 (IntAct/BioGRID) [PMID 32296183]; LUZP4 (IntAct/BioGRID) [PMID 32296183]; LZTS3 (IntAct/BioGRID) [PMID 28514442, 33961781]; MACO1 (BioGRID) [PMID 32062451]; MAFF (IntAct/BioGRID) [PMID 26186194, 28514442, 33961781]; MAFK (BioGRID) [PMID 33961781]; MANEA (BioGRID) [PMID 33961781]; MAP4 (BioGRID) [PMID 35831314]; MAP7 (BioGRID) [PMID 33961781]; MAPK1 (BioGRID) [PMID 25241761].
CCDC6 interacts with MAPK3 (BioGRID/HPRD) [PMID 14712216, 25241761]; MAPK7 (IntAct/BioGRID) [PMID 32296183]; MAPT (IntAct) [PMID 35063084]; MARK2 (BioGRID) [PMID 32062451]; MAX (BIND/BioGRID) [PMID 12808131, 33961781]; MB21D2 (BioGRID) [PMID 35384245]; MCRS1 (BioGRID) [PMID 16186106]; MEOX2 (BioGRID) [PMID 32296183]; MIB1 (BioGRID) [PMID 32062451]; MMGT1 (BioGRID) [PMID 35384245]; MOB3C (BioGRID) [PMID 37536630]; MOSPD2 (BioGRID) [PMID 35384245]; MRPL42 (BioGRID) [PMID 33961781]; MSN (BioGRID) [PMID 35831314]; MTMR7 (BioGRID) [PMID 27432908]; MTUS2 (IntAct/BioGRID) [PMID 28514442, 32296183, 33961781]; MYC (BIND) [PMID 12808131]; MYO1B (BioGRID) [PMID 35384245]; NCK1 (BioGRID) [PMID 35384245]; NCK2 (BioGRID) [PMID 32062451]; NCOA7 (BioGRID) [PMID 35384245]; NCSTN (BioGRID) [PMID 32062451]; NECAB1 (IntAct/BioGRID) [PMID 28514442, 33961781]; NEDD4 (BioGRID) [PMID 28794017]; NEDD4L (BioGRID) [PMID 35831314].
CCDC6 interacts with NEURL4 (IntAct) [PMID 29426014]; NF2 (BioGRID) [PMID 32062451]; NIBAN2 (BioGRID) [PMID 32062451]; NOTCH2 (BioGRID) [PMID 32062451]; NOTCH2NLA (BioGRID) [PMID 25416956, 25910212]; NOTCH3 (BioGRID) [PMID 25356737]; NR3C1 (BioGRID) [PMID 22863883]; NRP1 (BioGRID) [PMID 32062451]; NRTN (BioGRID) [PMID 9192898]; NTRK1 (BioGRID) [PMID 25921289]; NUCB2 (BioGRID) [PMID 35384245]; NUDC (BioGRID) [PMID 26344197]; NUDCD3 (BioGRID) [PMID 35384245]; NUDT19 (BioGRID) [PMID 35384245]; NUMB (BioGRID) [PMID 32062451]; NUMBL (BioGRID) [PMID 32062451]; NUP155 (BioGRID) [PMID 35384245]; OAT (BioGRID) [PMID 35384245]; ORM1 (BioGRID) [PMID 35384245]; OSBPL8 (BioGRID) [PMID 35384245]; P4HB (IntAct/BioGRID) [PMID 26496610]; PAAF1 (BioGRID) [PMID 22863883]; PAX6 (IntAct/BioGRID) [PMID 32296183]; PCBP3 (IntAct/BioGRID) [PMID 28514442, 33961781]; PCDH19 (BioGRID) [PMID 32062451].
CCDC6 interacts with PCDH7 (BioGRID) [PMID 32062451]; PCDHGB5 (BioGRID) [PMID 32062451]; PCNA (BioGRID) [PMID 35831314]; PDCL (BioGRID) [PMID 35384245]; PDE4DIP (IntAct/BioGRID) [PMID 28514442, 33961781]; PDIA4 (BioGRID) [PMID 35384245]; PDLIM7 (BioGRID) [PMID 12176011, 24466333]; PDXDC1 (BioGRID) [PMID 35384245]; PDZD8 (BioGRID) [PMID 33961781, 35384245]; PEA15 (BioGRID) [PMID 32062451]; PEAK1 (BioGRID) [PMID 32062451]; PFDN1 (BioGRID) [PMID 35384245]; PFN1 (BioGRID) [PMID 34079125]; PGRMC2 (BioGRID) [PMID 35384245]; PHACTR4 (BioGRID) [PMID 32062451]; PIK3R1 (BioGRID) [PMID 10995764, 32062451]; PIK3R2 (BioGRID) [PMID 35384245]; PIN1 (IntAct/BioGRID) [PMID 32296183]; PKM (IntAct) [PMID 24606918]; PLCG1 (BioGRID) [PMID 8628282, 25241761, 32062451]; PLEKHH3 (BioGRID) [PMID 33961781]; PLK1 (IntAct/BioGRID) [PMID 25659891, 32707033]; PLXNB2 (BioGRID) [PMID 32062451]; POLG2 (IntAct/BioGRID) [PMID 26496610]; PPP1CA (BioGRID) [PMID 20498639].
CCDC6 interacts with PPP1CC (BioGRID) [PMID 30344098]; PPP2CA (IntAct/BioGRID) [PMID 26496610, 27880917, 28330616, 35271311]; PPP2CB (IntAct/BioGRID) [PMID 26186194, 26496610, 27880917, 28514442, 33961781]; PPP2R1A (IntAct/BioGRID) [PMID 23443559, 26496610, 28330616, 33961781, 35831314]; PPP2R5A (BioGRID) [PMID 35384245]; PPP4C (IntAct/BioGRID/HPRD) [PMID 17353931, 18715871, 19156129, 26496610, 27880917, 28514442 and 1 more]; PPP4R1 (IntAct/BioGRID) [PMID 26496610, 28514442, 33961781]; PPP4R2 (IntAct/BioGRID) [PMID 22863883, 28514442, 33961781]; PPP4R3A (IntAct/BioGRID) [PMID 28514442, 33961781]; PPP4R3B (IntAct/BioGRID) [PMID 28514442, 33961781]; PRKAR2A (BioGRID) [PMID 32062451]; PRKCD (BioGRID) [PMID 36736316]; PRKN (BioGRID) [PMID 35256949]; PRMT1 (BioGRID) [PMID 34728620]; PSMA2 (BioGRID) [PMID 35831314]; PSMA3 (BioGRID) [PMID 35831314]; PSMA5 (BioGRID) [PMID 34831298]; PSMA6 (BioGRID) [PMID 35831314]; PSMB3 (BioGRID) [PMID 35831314]; PSMB6 (BioGRID) [PMID 35831314]; PSMD13 (BioGRID) [PMID 35831314]; PSMD3 (BioGRID) [PMID 35831314]; PSME1 (BioGRID) [PMID 35831314]; PTGDS (BioGRID) [PMID 35384245]; PTK2 (BioGRID) [PMID 25241761].
CCDC6 interacts with PTK7 (BioGRID) [PMID 32062451]; PTPN1 (BioGRID) [PMID 32062451, 35384245]; PTPN11 (BioGRID) [PMID 35384245]; PTPN13 (BioGRID) [PMID 32062451]; PTPRA (BioGRID) [PMID 32062451]; PTPRF (BioGRID) [PMID 11121408]; PTPRR (BioGRID) [PMID 28065597]; PYCR3 (BioGRID) [PMID 33961781]; RAB3GAP1 (BioGRID) [PMID 32062451, 35384245]; RAB3GAP2 (BioGRID) [PMID 35384245]; RABAC1 (BioGRID) [PMID 33961781]; RALBP1 (IntAct/BioGRID) [PMID 28514442, 31980649, 32203420, 32296183, 33961781]; RAPH1 (BioGRID) [PMID 32062451]; RASSF7 (IntAct/BioGRID) [PMID 26186194, 28514442, 33961781]; RBP3 (BioGRID) [PMID 35384245]; RDX (BioGRID) [PMID 35384245]; RINL (BioGRID) [PMID 35384245]; RNF149 (BioGRID) [PMID 33961781]; ROR2 (BioGRID) [PMID 32062451]; RPS6KA3 (BioGRID) [PMID 35384245]; RPTOR (IntAct/BioGRID) [PMID 28514442]; RRM2 (BioGRID) [PMID 35384245]; S100A9 (BioGRID) [PMID 35384245]; SARS1 (BioGRID) [PMID 26344197]; SCFD1 (BioGRID) [PMID 35384245].
CCDC6 interacts with SDF2L1 (BioGRID) [PMID 33961781, 35384245]; SEC22B (BioGRID) [PMID 35384245]; SEC23A (BioGRID) [PMID 35384245]; SEC23B (BioGRID) [PMID 35384245]; SEC23IP (BioGRID) [PMID 35384245]; SEC24A (BioGRID) [PMID 35384245]; SEC24B (BioGRID) [PMID 35384245]; SEC31A (BioGRID) [PMID 35384245]; SEL1L (BioGRID) [PMID 32062451]; SEPTIN2 (BioGRID) [PMID 26344197]; SEPTIN8 (BioGRID) [PMID 35384245]; SERPINF1 (BioGRID) [PMID 35384245]; SF3A1 (BioGRID) [PMID 22863883]; SGTB (BioGRID) [PMID 26496610]; SH3GL2 (BioGRID) [PMID 35384245]; SH3RF1 (BioGRID) [PMID 32296183]; SHANK2 (BioGRID) [PMID 28794017]; SHC1 (BioGRID) [PMID 8183561, 9047384, 28213521, 32062451]; SHC4 (BioGRID) [PMID 28213521]; SIAH1 (BioGRID) [PMID 35705526]; SIRT6 (BioGRID) [PMID 34244565]; SKP1 (IntAct/BioGRID) [PMID 23108047]; SMAP2 (BioGRID) [PMID 35384245]; SMCR8 (BioGRID) [PMID 35384245]; SMIM5 (BioGRID) [PMID 33961781].
CCDC6 interacts with SMN1 (BioGRID) [PMID 32062451]; SMN2 (BioGRID) [PMID 32062451]; SNAP29 (BioGRID) [PMID 35384245]; SNAPC1 (IntAct/BioGRID) [PMID 32296183]; SNRPD2 (BioGRID) [PMID 35831314]; SNX6 (BioGRID) [PMID 35384245]; SORBS3 (IntAct/BioGRID) [PMID 32296183]; SORT1 (BioGRID) [PMID 26496610]; SPINT2 (BioGRID) [PMID 32062451]; SRC (BioGRID) [PMID 10070972, 32062451, 33961781]; SRPRA (BioGRID) [PMID 35384245]; SRPRB (BioGRID) [PMID 35384245]; SRSF3 (BioGRID) [PMID 35831314]; SRY (BioGRID) [PMID 33961781]; STAM2 (BioGRID) [PMID 35384245]; STAT3 (BioGRID) [PMID 11536047, 12637586, 15485908, 25241761]; STIM1 (BioGRID) [PMID 35384245]; STIM2 (BioGRID) [PMID 35384245]; STK26 (BioGRID) [PMID 35271311]; STRAP (BioGRID) [PMID 35831314]; STX18 (BioGRID) [PMID 35384245]; STX5 (BioGRID) [PMID 35384245]; SUGT1 (BioGRID) [PMID 35384245]; SYAP1 (BioGRID) [PMID 32062451, 35384245]; SYNCRIP (BioGRID) [PMID 26496610].
CCDC6 interacts with TACC1 (BioGRID) [PMID 35384245]; TACC2 (BioGRID) [PMID 35384245]; TAF1 (BIND) [PMID 12808131]; TCL1B (BioGRID) [PMID 26186194, 33961781]; TCP10L (IntAct/BioGRID) [PMID 28514442, 33961781]; TES (BioGRID) [PMID 35384245]; TF (BioGRID) [PMID 35384245]; TFIP11 (IntAct/BioGRID) [PMID 32296183]; TFPT (BioGRID) [PMID 33961781]; TGFBR1 (BioGRID) [PMID 32062451]; TIMP1 (BioGRID) [PMID 33961781]; TLN1 (BioGRID) [PMID 35044719]; TMEM214 (BioGRID) [PMID 33961781]; TMOD3 (BioGRID) [PMID 35831314]; TMPO (BioGRID) [PMID 35384245]; TMX1 (BioGRID) [PMID 35384245]; TNIP2 (BioGRID) [PMID 27609421]; TOR1AIP1 (BioGRID) [PMID 35384245]; TPM3 (BioGRID) [PMID 33961781]; TRIM14 (IntAct/BioGRID) [PMID 32296183]; TRIM25 (BioGRID) [PMID 29117863]; TRIM28 (BioGRID) [PMID 22863883]; TRIM67 (BioGRID) [PMID 36215168]; TRPC4AP (IntAct/BioGRID) [PMID 28514442, 33961781]; TTC4 (BioGRID) [PMID 35384245].
CCDC6 interacts with TTR (BioGRID) [PMID 35384245]; TUBGCP5 (BioGRID) [PMID 33961781]; TULP3 (BioGRID) [PMID 32062451]; TXNL4A (BioGRID) [PMID 26496610]; UBE2I (BioGRID) [PMID 23145146]; UNC5B (BioGRID) [PMID 32062451]; USP15 (BioGRID) [PMID 33961781]; USP7 (IntAct/BioGRID) [PMID 19615732, 25885523]; VAMP3 (BioGRID) [PMID 35384245]; VANGL2 (BioGRID) [PMID 32062451]; VAPA (BioGRID) [PMID 35384245]; VAPB (BioGRID) [PMID 35384245]; VAT1 (BioGRID) [PMID 35384245]; VEZT (BioGRID) [PMID 35384245]; VIRMA (BioGRID) [PMID 29507755]; VPS45 (BioGRID) [PMID 35384245]; VRK2 (BioGRID) [PMID 32062451]; WAC (BioGRID) [PMID 32296183]; WDR44 (BioGRID) [PMID 35384245]; WIF1 (BioGRID) [PMID 33961781]; XPO1 (BioGRID) [PMID 26673895]; YKT6 (BioGRID) [PMID 35384245]; YWHAB (IntAct/BioGRID) [PMID 24255178, 28514442, 33961781, 36931259]; YWHAE (IntAct/BioGRID) [PMID 36931259]; YWHAG (IntAct/BioGRID) [PMID 28514442, 33961781, 36931259].
CCDC6 interacts with YWHAH (IntAct/BioGRID) [PMID 28514442, 33961781, 36931259]; YWHAQ (IntAct/BioGRID) [PMID 36931259]; YWHAZ (IntAct/BioGRID) [PMID 36931259]; ZBTB48 (BioGRID) [PMID 26496610]; ZCCHC8 (BioGRID) [PMID 26496610]; ZNF250 (IntAct/BioGRID) [PMID 32296183]; ZNF331 (IntAct/BioGRID) [PMID 28514442, 33961781]; ZNF354C (BioGRID) [PMID 32296183]; ZNF444 (IntAct/BioGRID) [PMID 26186194, 28514442, 33961781]; ZNF445 (IntAct/BioGRID) [PMID 28514442, 33961781]; ZNF620 (IntAct/BioGRID) [PMID 32296183]; ZNF774 (IntAct/BioGRID) [PMID 32296183]; ZNF835 (IntAct/BioGRID) [PMID 32296183]; ZRANB1 (BioGRID) [PMID 35944360].